U1 snRNA binding
Canis lupus familiaris, Gene Ontology annotations

Binding to a U1 small nuclear RNA (U1 snRNA).

Identifier: GO:0030619
Parent terms: is a snRNA binding
Aspect: molecular function
Evidence codes: IBA biological aspect of ancestor; IEA electronic annotation

Genes annotated directly (6):
- A0A8I3NQD5: enables, IBA
- COIL (coilin): enables, IBA; IEA
- LOC119876667 (U2 small nuclear ribonucleoprotein B''): enables, IBA
- LOC119879793 (U2 small nuclear ribonucleoprotein B''-like): enables, IBA
- SNRNP70 (small nuclear ribonucleoprotein U1 subunit 70): enables, IEA; IBA
- SNRPA (small nuclear ribonucleoprotein polypeptide A): enables, IBA; IEA

Genes annotated directly: enables, IEA (4):
GEMIN5, ISG20, PRPF8, SNRPC
